Set: cdc20
Organism: Homo sapiens
Source: Harmonizome dataset GeneRIF Biological Term Annotations
Set type: biological term
Association: gene-biological term associations from literature-supported statements describing functions of genes
Measurement: association by literature curation
cell division cycle 20. CDC20 appears to act as a regulatory protein interacting with several other proteins at multiple points in the cell cycle. It is required for two microtubule-dependent processes, nuclear movement prior to anaphase and chromosome separation. [provided by RefSeq, Jul 2008] (NCBI Entrez Gene Database, 991)

Genes (39):
- ANAPC10 (anaphase promoting complex subunit 10)
- ANAPC15 (anaphase promoting complex subunit 15)
- BCL2 (BCL2 apoptosis regulator)
- BCL2L1 (BCL2 like 1)
- BCL2L11 (BCL2 like 11)
- BRSK2 (BR serine/threonine kinase 2)
- BUB1B (BUB1 mitotic checkpoint serine/threonine kinase B)
- BUB3 (BUB3 mitotic checkpoint protein)
- CCNA2 (cyclin A2)
- CCNB1 (cyclin B1)
- CDC20 (cell division cycle 20)
- CDC23 (cell division cycle 23)
- CDC27 (cell division cycle 27)
- CDC7 (cell division cycle 7)
- CDH1 (cadherin 1)
- CDK1 (cyclin dependent kinase 1)
- CDK9 (cyclin dependent kinase 9)
- CHEK1 (checkpoint kinase 1)
- CKS1B (CDC28 protein kinase regulatory subunit 1B)
- CLK3 (CDC like kinase 3)
- E2F1 (E2F transcription factor 1)
- FZR1 (fizzy and cell division cycle 20 related 1)
- IGFBP2 (insulin like growth factor binding protein 2)
- MAD1L1 (mitotic arrest deficient 1 like 1)
- MAD2L1 (mitotic arrest deficient 2 like 1)
- MAD2L1BP (MAD2L1 binding protein)
- MCL1 (MCL1 apoptosis regulator, BCL2 family member)
- NEK2 (NIMA related kinase 2)
- PLK1 (polo like kinase 1)
- PTTG1 (PTTG1 regulator of sister chromatid separation, securin)
- RASSF1 (Ras association domain family member 1)
- RB1 (RB transcriptional corepressor 1)
- SEPTIN7 (septin 7)
- SP100 (SP100 nuclear body protein)
- TRIM33 (tripartite motif containing 33)
- TTK (TTK protein kinase)
- UBE2C (ubiquitin conjugating enzyme E2 C)
- USP44 (ubiquitin specific peptidase 44)
- WEE1 (WEE1 G2 checkpoint kinase)
